GO term: phosphogluconate dehydrogenase (decarboxylating) activity
Species: Saccharomyces cerevisiae S288C
Database: Gene Ontology annotations
Description: Catalysis of the reaction: 6-phospho-D-gluconate + NADP+ = D-ribulose 5-phosphate + CO2 + NADPH + H+.
Identifier: GO:0004616
Parent terms: is a oxidoreductase activity, acting on the CH-OH group of donors, NAD or NADP as acceptor
Aspect: molecular function
Evidence codes: IBA biological aspect of ancestor; IEA electronic annotation; IMP mutant phenotype; RCA reviewed computational analysis

Genes annotated directly (2):
- GND2 (phosphogluconate dehydrogenase (decarboxylating) GND2): enables, IMP PMID:1328471; IEA; IBA; RCA (part of pentose-phosphate shunt, oxidative branch; occurs in cytosol; has input NADP(3-); has input 6-phosphonatooxy-D-gluconate; has output carbon dioxide); 1 more
- GND1 (phosphogluconate dehydrogenase (decarboxylating) GND1): enables, IMP PMID:1328471; IEA; IBA; RCA (part of pentose-phosphate shunt, oxidative branch; occurs in cytosol; has input NADP(3-); has input 6-phosphonatooxy-D-gluconate; has output carbon dioxide); 1 more
